Disease: microcephaly, epilepsy, and diabetes syndrome
Species: Homo sapiens
Database: Rat Genome Database disease ontology annotations
Description: A syndrome characterized by microcephaly, epilepsy, and infantile diabetes.
Identifier: DOID:0070829
Synonyms: MEDS
Parent terms: is a autosomal recessive disease; is a microcephaly; is a epilepsy; is a syndrome; is a diabetes mellitus
Child terms with annotated genes: microcephaly, epilepsy, and diabetes syndrome 1 (1); microcephaly, epilepsy, and diabetes syndrome 2 (1)
Evidence codes: IAGP association of genotype and phenotype

Genes annotated directly (2):
- IER3IP1 (immediate early response 3 interacting protein 1): IAGP from ClinVar PMID:17576681; IAGP from ClinVar PMID:21835305; IAGP from ClinVar PMID:25741868; 1 more
- TMEM167A (transmembrane protein 167A): IAGP from ClinVar PMID:40924476

Further genes annotated to more specific terms (1):
YIPF5
